# flufenamic acid

Organism: Homo sapiens
Source: DSigDB
Evidence: PubChem bioassay activity

Targets (10):
- NFE2L2 (NFE2 like bZIP transcription factor 2): Potency 54.4827 uM; Ratio Potency (uM) 57.711 uM
- VCP (valosin containing protein)
- HPGD (15-hydroxyprostaglandin dehydrogenase): Potency 28.1838 uM
- ABCB6 (ATP binding cassette subfamily B member 6 (LAN blood group))
- PPARG (peroxisome proliferator activated receptor gamma)
- HIF1A (hypoxia inducible factor 1 subunit alpha): Potency 10.0 uM
- CYP1A2 (cytochrome P450 family 1 subfamily A member 2)
- TDP1 (tyrosyl-DNA phosphodiesterase 1): Potency 9.2 uM; Potency 11.5821 uM; Potency 14.9631 uM
- ABCB1 (ATP binding cassette subfamily B member 1)
- NR3C1 (nuclear receptor subfamily 3 group C member 1): Potency 48.9662 uM
